MAP kinase scaffold activity
Gallus gallus, Gene Ontology annotations

The binding activity of a molecule that functions as a physical support for the assembly of a multiprotein mitogen-activated protein kinase (MAPK) complex. Binds multiple kinases of the MAPKKK cascade, and also upstream signaling proteins, permitting those molecules to function in a coordinated way. Bringing together multiple enzymes and their substrates enables the signal to be transduced quickly and efficiently.

Identifier: GO:0005078
Synonyms: MAP-kinase scaffold protein activity
Parent terms: is a signaling adaptor activity; is a protein complex scaffold activity
Aspect: molecular function
Evidence codes: IBA biological aspect of ancestor; IEA electronic annotation

Genes annotated directly (3):
- AKAP13 (A-kinase anchoring protein 13): enables, IBA; IEA
- MAPK8IP1 (mitogen-activated protein kinase 8 interacting protein 1): enables, IBA; IEA
- MAPK8IP3 (mitogen-activated protein kinase 8 interacting protein 3): enables, IEA; IBA

Genes annotated directly: enables, IEA (4):
KSR1, KSR2, MAP2K1, SPAG9
